Organism: Caenorhabditis elegans
Source: WormEnrichr library GO Cellular Component GeneRIF
Set type: genes linked to the term through PubMed papers that mention both

Genes (42):
ani-1, ani-2, arp-6, arx-1, cdc-42, chc-1, cyk-1, cyk-4, exc-6, fhod-1, glp-1, goa-1, hmp-1, hmr-1, kin-18, let-502, mlc-4, mom-2, mrck-1, nmy-2, pak-1, par-2, par-3, par-4, par-6,
pcm-1, pfn-1, plst-1, pph-6, rab-5, rga-2, rga-3, rga-4, rho-1, sax-7, spv-1, tni-1, unc-45, unc-60, unc-87, unc-94, zen-4

Gene list: actomyosin (GO:0042641)
